Organism: Macaca mulatta
Source: Gene Ontology annotations
Aspect: biological process
Evidence codes: IEA electronic annotation

Genes annotated directly (3):
- CALCR (calcitonin receptor): involved in, IEA
- IAPP (islet amyloid polypeptide): involved in, IEA
- RAMP1 (receptor activity modifying protein 1): involved in, IEA

GO term: amylin receptor 1 signaling pathway
The series of molecular signals initiated by an extracellular amylin, or another ligand, combining with an amylin receptor 1 (AMY1), a G protein-coupled receptor complex, on the surface of the target cell. Other ligands that have been shown to initiate the AMY1 signaling pathway include the calcitonin related peptide (CGRP) and adrenomedullin (AM/ADM).
Identifier: GO:0150059
Synonyms: AMY1 signaling pathway
Parent terms: is a amylin receptor signaling pathway
